DisGeNET Gene-Phenotype Associations
Organism: Homo sapiens
Source: Harmonizome
Gene-phenotype associations sourced from curated repositories, GWAS catalogues, animal models and the scientific literature

CLDN16, CLDN19 (Hypocitraturia; A lower than normal concentration of citrate(3-) in the urine. (Human Phenotype Ontology, HP_0012405))
ASIP, COLEC11, KRT14, MASP1, MITF, MPV17 (Schamberg Disease)
CASR, CLDN16, CLDN19, CNNM2, EGF, GNA11 (Hypermagnesiuria; An increased concentration of magnesium the urine. (Human Phenotype Ontology, HP_0012608))
ALB, COL1A1, MMP2, MMP9, TIMP1 (Parastomal Hernia)
MBTPS2 (Ifap Syndrome)
FGFR1, FGFR2 (Calcaneonavicular Fusion; Synostosis of the calcaneus with the navicular bone. (Human Phenotype Ontology, HP_0008122))
CCDC170 (Prognosis Bad)
LIFR (Metaphyseal Rarefaction; Reduction in density of metaphyseal bony tissue. (Human Phenotype Ontology, HP_0004980))
CSF3, GNRH1, IFNA2, IL6, OXT (Hemicrania)
CNTNAP2, HTRA1, NGLY1, NRXN1, PAFAH1B1 (Perivascular Spaces)
FGFR2 (Pfeiffer Syndrome; An acrocephalosyndactylia that has_material_basis_in mutations in the FGFR1 and FGFR2 gene which results_in premature fusion located_in skull. (Human Disease Ontology, DOID_14705))
ACLY, FLNA, ROM1 (Hyperextension)
DKC1, DSP, ERMARD, FERMT1, ITGA1, PQBP1 (Phimosis)
CFI, HLA-A, RPGR, SH3BP2 (Scarred Macula)
NKX2-1 (Choreoathetosis; Involuntary movements characterized by both athetosis (inability to sustain muscles in a fixed position) and chorea (widespread jerky arrhythmic movements). (Human Phenotype Ontology, HP_0001266))
CAT, GPM6A, POMC, PRL (Claustrophobia)
CDH11, KIAA1217, TRIO (Attached Earlobe)
FLRT1, KLC2 (Hyperreflexia Proximally)
UROS (Erythrodontia)
F11, HAL (Histidinemia; A histidine metabolism disease that involves a deficiency of the enzyme histidase. (Human Disease Ontology, DOID_0060168))
CYP2D6, GCH1, NPY, NTS, PDE8B (Gegenhalten)
XPNPEP3 (Nephronophthisis; An autosomal recessive disease that is characterized by a chronic tubulointerstitial nephritis that progress to terminal renal failure during the second decade (juvenile form) or before the age of 5 years (infantile form) resulting from dysfunction of ciliary proteins (ciliopathy). (Human Disease Ontology, DOID_12712))
GBA2, KIF5A, RTN2, SLC52A3, SPART, SPG11 (Patellar Clonus)
RERE (Hyperconvex Toenail)
HBB (Hb Niigata)
SMUG1 (Gossypiboma)
TRIM37 (Pericardial Constriction)
CD14, MIF (Epigastric Burning)
KIF11, STK11 (Melanonychia)
CNNM2 (Tetanilla)
